Organism: Homo sapiens
Source: Gene Ontology annotations
Aspect: biological process
Evidence codes: IEA electronic annotation; ISS sequence or structural similarity

Genes annotated directly (2):
- PHACTR4 (phosphatase and actin regulator 4): involved in, ISS; IEA
- SOX11 (SRY-box transcription factor 11): involved in, ISS; IEA

GO term: closure of optic fissure
The closure of the temporary ventral gap in the optic cup that contributes to its shaping.
Identifier: GO:0061386
Parent terms: is a morphogenesis of an epithelial sheet; part of optic cup morphogenesis involved in camera-type eye development
